Set: HP_SCHIZENCEPHALY
Species: Homo sapiens
Database: MSigDB 2026.2.Hs, Human Phenotype Ontology
Description: Schizencephaly. The presence of a cleft in the cerebral cortex unilaterally or bilaterally, usually located in the frontal area. [https://orcid.org/0000-0002-0736-9199]
Exact source: HP:0010636

Members (12):
COL4A1, KIF26A, COL4A2, WNT1, WDR62, SIX3, DHRS3, SNAPIN, MSL2, EMX2, EPG5, TUBB2B
